Disease: iron metabolism disease
Species: Drosophila melanogaster
Database: Alliance of Genome Resources disease annotations
Description: Disorders in the processing of iron in the body: its absorption, transport, storage, and utilization. (From Mosby's Medical, Nursing, & Allied Health Dictionary, 4th ed)
Identifier: DOID:2351
Synonyms: disorder of iron metabolism; iron disorder; iron metabolism disorder; iron metabolism disorders
Parent terms: is a mineral metabolism disease
Child terms with annotated genes: neurodegeneration with brain iron accumulation (15); iron deficiency anemia (12); Hyperferritinemia (1); Iron Overload (6)
Evidence codes: IEA electronic annotation

Associated genes (16):
- fh (frataxin): implicated via orthology, IEA based on YFH1 (Sce)
- CG4829 (uncharacterized protein): marker via orthology, IEA based on Ggt1 (Rno)
- Fer3HCH (Ferritin 3 heavy chain homologue): implicated via orthology, IEA based on FTH1 (Hsa), FTL (Hsa)
- GstT3 (Glutathione S transferase T3): implicated via orthology, IEA based on GSTT1 (Hsa)
- GstT1 (Glutathione S transferase T1): implicated via orthology, IEA based on GSTT1 (Hsa)
- GstT2 (Glutathione S transferase T2): implicated via orthology, IEA based on GSTT1 (Hsa)
- Ggt-1 (gamma-glutamyl transpeptidase): marker via orthology, IEA based on Ggt1 (Rno)
- gbb (glass bottom boat): implicated via orthology, IEA based on BMP6 (Hsa)
- SERCA (Sarco/endoplasmic reticulum Ca(2+)-ATPase): implicated via orthology, IEA based on Atp2a2 (Rno)
- Irp-1A (Iron regulatory protein 1A): marker via orthology, IEA based on Ireb2 (Rno)
- Mvl (Malvolio): implicated via orthology, IEA based on SLC11A2 (Hsa)
- CG17636 (uncharacterized protein): marker via orthology, IEA based on Ggt1 (Rno)
- GstT4 (Glutathione S transferase T4): implicated via orthology, IEA based on GSTT1 (Hsa)
- Irp-1B (Iron regulatory protein 1B): marker via orthology, IEA based on Ireb2 (Rno)
- tau (tau): implicated via orthology, IEA based on Mapt (Rno)
- Gpxl (Glutathione peroxidase-like): implicated via orthology, IEA based on GPX1 (Hsa)

Further genes annotated to more specific terms (27):
Tsf2, ATP7, ItgaPS4, CG5265, Bcs1, Tip60, iPLA2-VIA, CRAT, CG5122, Appl, CG3740, Ppcdc, glob1, Ae2, Atg18a, dpp, Pbgs, Nazo, Atg18b, Ppat-Dpck, Reps, Alas, ND-ACP, Ho, fbl,
scb, Dpck
